microRNA set: cell cycle arrest
Species: Homo sapiens
Database: miEAA, miRPathDB GO Biological process mature

microRNAs (105):
- hsa-miR-181d-5p
- hsa-miR-4750-3p
- hsa-miR-509-3-5p
- hsa-miR-184
- hsa-miR-4418
- hsa-miR-30a-3p
- hsa-miR-212-3p
- hsa-miR-20b-5p
- hsa-miR-183-5p
- hsa-miR-7111-5p
- hsa-miR-200c-3p
- hsa-miR-181b-5p
- hsa-miR-106b-5p
- hsa-miR-98-5p
- hsa-miR-9-5p
- hsa-miR-27b-3p
- hsa-miR-494-3p
- hsa-miR-34a-5p
- hsa-miR-641
- hsa-miR-141-3p
- hsa-miR-509-5p
- hsa-miR-4723-5p
- hsa-miR-19a-3p
- hsa-miR-4804-3p
- hsa-miR-29a-3p
- hsa-miR-301b-3p
- hsa-miR-487b-3p
- hsa-miR-4678
- hsa-miR-128-3p
- hsa-miR-25-3p
- hsa-miR-23b-3p
- hsa-miR-196b-5p
- hsa-miR-519c-3p
- hsa-miR-6789-5p
- hsa-miR-93-5p
- hsa-miR-92a-3p
- hsa-miR-4295
- hsa-let-7c-5p
- hsa-miR-519b-3p
- hsa-miR-429
- hsa-miR-191-5p
- hsa-miR-16-1-3p
- hsa-miR-145-5p
- hsa-miR-185-5p
- hsa-miR-454-3p
- hsa-let-7b-5p
- hsa-miR-491-5p
- hsa-miR-376c-3p
- hsa-miR-182-5p
- hsa-miR-6740-5p
- hsa-miR-1-5p
- hsa-miR-363-3p
- hsa-miR-574-3p
- hsa-miR-148a-3p
- hsa-miR-135b-5p
- hsa-miR-6870-5p
- hsa-miR-130b-3p
- hsa-miR-5003-5p
- hsa-miR-519a-3p
- hsa-miR-135a-5p
- hsa-miR-140-5p
- hsa-miR-6716-3p
- hsa-miR-4720-3p
- hsa-miR-15a-5p
- hsa-miR-15b-5p
- hsa-miR-4428
- hsa-miR-21-5p
- hsa-miR-199a-5p
- hsa-miR-194-5p
- hsa-miR-155-5p
- hsa-miR-935
- hsa-miR-130a-3p
- hsa-miR-34c-5p
- hsa-miR-203a-5p
- hsa-miR-17-5p
- hsa-miR-16-5p
- hsa-miR-3617-5p
- hsa-miR-96-5p
- hsa-miR-223-3p
- hsa-miR-449a
- hsa-miR-451a
- hsa-miR-27a-3p
- hsa-miR-424-5p
- hsa-miR-125a-5p
- hsa-miR-146a-5p
- hsa-miR-101-3p
- hsa-miR-200b-3p
- hsa-miR-497-5p
- hsa-miR-20a-5p
- hsa-miR-126-3p
- hsa-miR-29b-3p
- hsa-miR-3659
- hsa-miR-152-3p
- hsa-miR-663a
- hsa-miR-200a-3p
- hsa-miR-26a-5p
- hsa-miR-181a-5p
- hsa-miR-202-3p
- hsa-miR-125b-5p
- hsa-miR-203a-3p
- hsa-miR-378a-3p
- hsa-miR-148b-3p
- hsa-miR-892b
- hsa-miR-422a
- hsa-miR-106a-5p
